Organism: Homo sapiens
Source: DisGeNET, all sources
Class: Disease or Syndrome

Score 0.3 or more (13):
- MPZ (myelin protein zero)
- WNK1 (WNK lysine deficient protein kinase 1)
- TRPV4 (transient receptor potential cation channel subfamily V member 4)
- SLC25A46 (solute carrier family 25 member 46)
- PMP22 (peripheral myelin protein 22)
- SPTLC1 (serine palmitoyltransferase long chain base subunit 1)
- MORC2 (MORC family CW-type zinc finger 2)
- KIF1A (kinesin family member 1A)
- HOXD10 (homeobox D10)
- SCN9A (sodium voltage-gated channel alpha subunit 9)
- FIG4 (FIG4 phosphoinositide 5-phosphatase)
- RETREG1 (reticulophagy regulator 1)
- LRSAM1 (leucine rich repeat and sterile alpha motif containing 1)

Score 0.1 to 0.3 (6):
- MFN2 (mitofusin 2)
- GARS1 (glycyl-tRNA synthetase 1)
- BSCL2 (BSCL2 lipid droplet biogenesis associated, seipin)
- AARS1 (alanyl-tRNA synthetase 1)
- LMNA (lamin A/C)
- HNRNPUL2-BSCL2 (HNRNPUL2-BSCL2 readthrough (NMD candidate))

Score below 0.1, mostly text-mined (29):
- KIF1B (kinesin family member 1B)
- HSPB1 (heat shock protein family B (small) member 1)
- RAB7A (RAB7A, member RAS oncogene family)
- RNMT (RNA guanine-7 methyltransferase)
- AIFM1 (apoptosis inducing factor mitochondria associated 1)
- HSPB3 (heat shock protein family B (small) member 3)
- DNM2 (dynamin 2)
- HSPB2 (heat shock protein family B (small) member 2)
- IGHMBP2 (immunoglobulin mu DNA binding protein 2)
- KIF5A (kinesin family member 5A)
- VCP (valosin containing protein)
- MAD2L1BP (MAD2L1 binding protein)
- HSPB8 (heat shock protein family B (small) member 8)
- ATP7A (ATPase copper transporting alpha)
- CTSL (cathepsin L)
- GJB1 (gap junction protein beta 1)
- HINT1 (histidine triad nucleotide binding protein 1)
- DNAJB2 (DnaJ heat shock protein family (Hsp40) member B2)
- MIP (major intrinsic protein of lens fiber)
- MME (membrane metalloendopeptidase)
- NEFL (neurofilament light chain)
- SRI (sorcin)
- TTR (transthyretin)
- TFG (trafficking from ER to golgi regulator)
- GDAP1 (ganglioside induced differentiation associated protein 1)
- DHTKD1 (dehydrogenase E1 and transketolase domain containing 1)
- NLN (neurolysin)
- CHCHD10 (coiled-coil-helix-coiled-coil-helix domain containing 10)
- PLF (Pulmonary function)

Disease: Hereditary Motor and Sensory-Neuropathy Type II
UMLS: C0270914
